Organism: Homo sapiens
Source: Enrichr library BioPlex 2017
Set type: proteins that physically interact with the named protein or belong to its complex
Resource: http://bioplex.hms.harvard.edu/

Genes (18):
ASB6, CARD8, COMMD1, COMMD4, COMMD6, COMMD8, HDAC1, L3MBTL2, MGA, MIER2, PCGF6, PSMC3, RYBP, TCF19, TFDP1, TFDP2, WDR5, YAF2

Gene set: E2F6
